Organism: Homo sapiens
Source: miEAA, miRTarBase mature

microRNAs (3):
hsa-miR-615-3p, hsa-miR-132-3p, hsa-miR-10a-5p

microRNA set: CHRNA5
